Organism: Saccharomyces cerevisiae S288C
Source: Saccharomyces Genome Database phenotype annotations

Genes whose perturbation gives this phenotype (1):
- NFU1 (Nfu1p): null, classical genetics, significant increased in iron ion content in cells expressing nfu1-C196F, an allele modeled on a pat PMID:40233434

Phenotype: chemical compound accumulation: increased (iron cation)
Parent terms: is a chemical compound accumulation: increased
